geroderma osteodysplasticum
Rattus norvegicus, Alliance of Genome Resources disease annotations

A syndrome characterized by lax and wrinkled skin, progeroid features, hip dislocation, joint laxity, severe short stature/dwarfism, severe osteoporosis, vertebral abnormalities and spontaneous fractures, and developmental delay and mild intellectual deficit that has material basis in homozygous or compound heterozygous mutation in GORAB on 1q24.2.

Identifier: DOID:0111266
Synonyms: geroderma osteodysplastica; geroderma osteodysplastica hereditaria; gerodermia osteodysplastica; GO; GORAB-RELATED CONDITION; Walt Disney dwarfism
Parent terms: is a autosomal recessive disease; is a bone disease; is a syndrome; is a Genetic Skin Diseases; is a Dwarfism
Evidence codes: IEA electronic annotation

Associated genes (1):
- Gorab (golgin, RAB6-interacting): implicated via orthology, IEA based on GORAB (Hsa)
